Set: abnormal synaptic glutamate release
Species: Mus musculus (genes given as human orthologs)
Database: Harmonizome dataset MPO Gene-Phenotype Associations
Description: aberrant secretion across synapses of the major excitatory neurotransmitter of the central nervous system (CNS), which acts through both ligand gated ion channels (ionotropic receptors) and G protein-coupled (metabotropic) receptors (Mammalian Phenotype Ontology, MP_0004494)
Link: http://www.informatics.jax.org/searches/Phat.cgi?id=MP:0004494
Set type: phenotype
Association: gene-phenotype associations from phenotyping studies of knockout mice
Measurement: association by various assays depending on phenotype

Genes (12):
KCNJ6 RORA SNAP25 SLC1A3 SLC17A8 MAPK8IP2 GDI1 NRXN1 NOS1 SSTR2 ADGRL1 SSTR1
